Relations of Homo sapiens ATP5PO in curated interaction databases, through Pathway Commons

ATP5PO interacts with AAR2 (BioGRID) [PMID 28515276]; ACAD9 (IntAct/BioGRID) [PMID 23260140, 32877691]; ACE2 (BioGRID) [PMID 36057605, 36584595]; ACKR3 (IntAct/BioGRID) [PMID 26186194, 26496610, 28514442, 33961781]; ACTB (BioGRID) [PMID 31536960]; ADCK1 (BioGRID) [PMID 27499296]; ADRB2 (BioGRID) [PMID 23798571]; AGPS (BioGRID) [PMID 31536960]; AIFM1 (IntAct/BioGRID) [PMID 29568061]; AKT1 (BioGRID) [PMID 31980649]; ANKRD55 (BioGRID) [PMID 31620119]; ANLN (BioGRID) [PMID 31586073]; ANXA7 (BioGRID) [PMID 26344197]; APOE (BioGRID) [PMID 31536960]; APOOL (BioGRID) [PMID 27499296]; APP (BioGRID) [PMID 21244100]; ARHGAP36 (BioGRID) [PMID 32203420]; ARHGAP39 (BioGRID) [PMID 32203420]; ARHGEF16 (IntAct/BioGRID) [PMID 32203420]; ARMC12 (BioGRID) [PMID 30026490]; ATF1 (BioGRID) [PMID 25192599]; ATF2 (IntAct/BioGRID) [PMID 22304920]; ATP5F1A (IntAct/BioGRID) [PMID 22939629, 23260140, 26344197, 27499296, 30021884, 31536960]; ATP5F1B (IntAct/BioGRID) [PMID 22939629, 23260140, 26344197, 28514442, 31536960, 33961781]; ATP5F1C (IntAct/BioGRID) [PMID 23260140, 26344197, 33961781].
ATP5PO interacts with ATP5F1D (IntAct/BioGRID) [PMID 23260140, 26344197, 28514442, 33961781]; ATP5IF1 (BioGRID) [PMID 33961781]; ATP5ME (BioGRID) [PMID 26344197, 33961781]; ATP5MG (IntAct/BioGRID) [PMID 23260140, 26344197, 31536960]; ATP5PB (IntAct/BioGRID) [PMID 23260140, 26344197, 28514442, 31536960, 33961781]; ATP5PD (IntAct/BioGRID) [PMID 22939629, 23260140, 26344197, 31536960]; ATP5PF (BioGRID) [PMID 22939629, 26344197, 31536960, 33961781]; ATP6V0A1 (BioGRID) [PMID 26344197]; ATP6V0C (BioGRID) [PMID 33961781]; ATP6V0D1 (BioGRID) [PMID 26344197]; ATXN3 (BioGRID) [PMID 30455355]; AUH (BioGRID) [PMID 32877691]; AURKAIP1 (IntAct/BioGRID) [PMID 29568061]; AURKB (IntAct/BioGRID) [PMID 32707033]; BAG1 (BioGRID) [PMID 34428256]; BCAP29 (BioGRID) [PMID 26344197]; BCAP31 (BioGRID) [PMID 31536960]; BET1 (IntAct/BioGRID) [PMID 29568061]; BIRC3 (BioGRID) [PMID 30948266]; BLK (IntAct/BioGRID) [PMID 25852190, 32707033]; BRCC3 (IntAct/BioGRID) [PMID 19615732]; BRD4 (BioGRID) [PMID 31239290]; BTRC (BioGRID) [PMID 36199071]; C15orf48 (BioGRID) [PMID 27499296]; C1QBP (BioGRID) [PMID 32877691].
ATP5PO interacts with C8orf82 (BioGRID) [PMID 32877691]; CALR3 (BioGRID) [PMID 34079125]; CANX (IntAct/BioGRID) [PMID 29568061]; CAV2 (IntAct/BioGRID) [PMID 31980649]; CCDC136 (IntAct/BioGRID) [PMID 25416956, 32296183]; CCDC90B (BioGRID) [PMID 32877691]; CCNF (BioGRID) [PMID 33729478, 36114006]; CD81 (BioGRID) [PMID 23463506]; CDHR1 (IntAct/BioGRID) [PMID 30021884]; CDK2 (BioGRID) [PMID 21319273]; CDKN2AIP (IntAct/BioGRID) [PMID 30021884]; CEP70 (IntAct/BioGRID) [PMID 25416956, 32296183]; CFTR (IntAct/BioGRID) [PMID 26618866, 36012204]; CHCHD10 (BioGRID) [PMID 27499296]; CHCHD3 (BioGRID) [PMID 31536960]; CHD3 (BioGRID) [PMID 28977666]; CHD4 (BioGRID) [PMID 28977666]; CHMP4B (BioGRID) [PMID 31586073]; CHMP4C (BioGRID) [PMID 31586073]; CISD3 (BioGRID) [PMID 27499296]; CIT (BioGRID) [PMID 31586073]; COA3 (BioGRID) [PMID 31536960]; COP1 (IntAct/BioGRID) [PMID 30021884]; COPS5 (BioGRID) [PMID 31950832]; COQ8A (IntAct/BioGRID) [PMID 27499296, 32707033].
ATP5PO interacts with COQ8B (BioGRID) [PMID 27499296]; COQ9 (BioGRID) [PMID 27499296]; COX14 (IntAct/BioGRID) [PMID 29568061]; COX4I1 (BioGRID) [PMID 26344197]; COX5A (BioGRID) [PMID 31536960]; COX7C (BioGRID) [PMID 31536960]; CPSF6 (BioGRID) [PMID 35271311]; CS (BioGRID) [PMID 32877691]; CSNK1D (IntAct/BioGRID) [PMID 32707033]; CTNNB1 (BIND) [PMID 15304487]; CTSL (BioGRID) [PMID 34709727]; CUL2 (BioGRID) [PMID 21145461]; CUL7 (BioGRID) [PMID 24711643]; CYB5A (BioGRID) [PMID 31536960]; CYB5R3 (BioGRID) [PMID 31536960]; CYC1 (BioGRID) [PMID 26344197]; DCPS (BioGRID) [PMID 29478914]; DDRGK1 (BioGRID) [PMID 32807901]; DDX3X (BioGRID) [PMID 34445801]; DENND4A (BIND) [PMID 14980218]; DHX9 (IntAct/BioGRID) [PMID 30021884]; DKK3 (IntAct/BioGRID) [PMID 28514442, 33961781]; DLST (IntAct/BioGRID) [PMID 29128334, 31536960]; DNAJA3 (BioGRID) [PMID 33957083]; DNAJB1 (BioGRID) [PMID 33957083].
ATP5PO interacts with DNAJB11 (BioGRID) [PMID 33957083]; DNAJB4 (BioGRID) [PMID 33957083]; DNAJC28 (BioGRID) [PMID 33957083]; DOCK8 (IntAct/BioGRID) [PMID 32203420]; DPP4 (BioGRID) [PMID 34709727]; E2F4 (BIND) [PMID 15525513, 15782160]; ECSIT (IntAct) [PMID 23260140]; ECT2 (BioGRID) [PMID 31586073]; EFTUD2 (BioGRID) [PMID 28515276]; EIF1B (IntAct) [PMID 17353931]; EIF6 (IntAct) [PMID 17353931]; EPB41 (IntAct) [PMID 17353931]; EPHA5 (IntAct/BioGRID) [PMID 35384245]; EPHB6 (IntAct/BioGRID) [PMID 35384245]; ERCC6 (BioGRID) [PMID 31722399]; ESR1 (BIND/IntAct/BioGRID) [PMID 15304487, 15345050, 16009131, 31527615]; ESR2 (BioGRID) [PMID 21951318, 29509190]; EXD2 (BioGRID) [PMID 32877691]; EZH2 (BioGRID) [PMID 36517590]; FASTKD2 (BioGRID) [PMID 32877691]; FASTKD5 (BioGRID) [PMID 32877691]; FBXW7 (BioGRID) [PMID 33658012]; FGFR1 (IntAct/BioGRID) [PMID 31980649]; FMC1 (BioGRID) [PMID 27499296]; FOXA1 (BIND) [PMID 16009131].
ATP5PO interacts with FOXRED1 (IntAct) [PMID 23260140]; FRMD3 (IntAct/BioGRID) [PMID 24366813]; FSCN1 (BioGRID) [PMID 31298480]; FUS (BioGRID) [PMID 25192599]; FZR1 (BioGRID) [PMID 33306668]; G3BP1 (IntAct) [PMID 34901782]; G3BP2 (IntAct) [PMID 34901782]; GABARAPL1 (IntAct) [PMID 20562859]; GATA4 (BioGRID) [PMID 35182466]; GATD3 (BioGRID) [PMID 32877691]; GFM1 (BioGRID) [PMID 32877691]; GFM2 (BioGRID) [PMID 32877691]; GOLGA2 (IntAct/BioGRID) [PMID 32296183]; GOLT1B (IntAct/BioGRID) [PMID 26496610]; GRB2 (BioGRID) [PMID 31980649]; GRK6 (IntAct/BioGRID) [PMID 32707033]; GRSF1 (BioGRID) [PMID 23473034]; H2AX (BioGRID) [PMID 20000738]; H3-4 (BIND) [PMID 15680324]; H4C1 (BIND/BioGRID) [PMID 15345777, 30804502]; H4C11 (BIND/BioGRID) [PMID 15345777, 30804502]; H4C12 (BIND/BioGRID) [PMID 15345777, 30804502]; H4C13 (BIND/BioGRID) [PMID 15345777, 30804502]; H4C14 (BIND/BioGRID) [PMID 15345777, 30804502]; H4C15 (BIND/BioGRID) [PMID 15345777, 30804502].
ATP5PO interacts with H4C16 (BIND/BioGRID) [PMID 15345777, 30804502]; H4C2 (BIND/BioGRID) [PMID 15345777, 30804502]; H4C3 (BIND/BioGRID) [PMID 15345777, 30804502]; H4C4 (BIND/BioGRID) [PMID 15345777, 30804502]; H4C5 (BIND/BioGRID) [PMID 15345777, 30804502]; H4C6 (BIND/BioGRID) [PMID 15345777, 30804502]; H4C8 (BIND/BioGRID) [PMID 15345777, 30804502]; H4C9 (BIND/BioGRID) [PMID 15345777, 30804502]; HADHA (BioGRID) [PMID 31536960]; HADHB (BioGRID) [PMID 31536960]; HDAC6 (BioGRID) [PMID 35676659]; HEATR3 (BioGRID) [PMID 35271311]; HEATR6 (BIND) [PMID 16009131]; HEXIM1 (BioGRID) [PMID 29845934]; HINT2 (BioGRID) [PMID 32877691]; HK1 (BioGRID) [PMID 29568061]; HMBOX1 (IntAct/BioGRID) [PMID 25416956]; HSF1 (BioGRID) [PMID 36339263]; HSPA5 (BioGRID) [PMID 31536960]; HSPA8 (BioGRID) [PMID 32687490]; HSPA9 (BioGRID) [PMID 31536960]; HSPD1 (IntAct/BioGRID) [PMID 29568061]; HTR1B (BioGRID) [PMID 33961781]; HTT (IntAct) [PMID 32814053]; ICAM1 (BioGRID) [PMID 31536960].
ATP5PO interacts with IFITM3 (IntAct/BioGRID) [PMID 30833792]; IKBKE (IntAct) [PMID 17353931]; IKBKG (IntAct) [PMID 14743216]; INS (BioGRID) [PMID 32457219]; ITGA4 (BioGRID) [PMID 22623428]; JUN (IntAct) [PMID 25609649]; KIF14 (BioGRID) [PMID 31586073]; KIF20A (BioGRID) [PMID 31586073]; KIF23 (BioGRID) [PMID 31586073]; KLF16 (IntAct/BioGRID) [PMID 35140242]; KLF8 (IntAct/BioGRID) [PMID 35140242]; KNDC1 (IntAct/BioGRID) [PMID 30021884]; KRT13 (IntAct/BioGRID) [PMID 25416956]; KRT15 (IntAct/BioGRID) [PMID 25416956]; LARP7 (BioGRID) [PMID 29845934]; LGALS9 (BioGRID) [PMID 31995728]; LMBR1L (BioGRID) [PMID 31073040]; LONP1 (BioGRID) [PMID 32877691]; LRRK2 (IntAct) [PMID 24725412, 31046837]; MAD2L2 (IntAct/BioGRID) [PMID 26496610]; MALAT1 (BioGRID) [PMID 28973437]; MAP1B (BioGRID) [PMID 35777956]; MAP2K7 (IntAct/BioGRID) [PMID 32707033]; MAPT (IntAct) [PMID 35063084]; MBD5 (BioGRID) [PMID 36180891].
ATP5PO interacts with MBD6 (BioGRID) [PMID 36180891]; MCM2 (BioGRID) [PMID 25963833]; MCM5 (BioGRID) [PMID 25963833]; MCUR1 (BioGRID) [PMID 32877691]; MDH2 (BioGRID) [PMID 32877691]; MECOM (BioGRID) [PMID 30462309]; MED1 (BIND) [PMID 15989967]; MED11 (BIND) [PMID 15989967]; MED19 (BIND) [PMID 15989967]; MED21 (BIND) [PMID 15989967]; MED25 (BIND) [PMID 15989967]; MEPCE (BioGRID) [PMID 29845934]; METAP2 (IntAct/BioGRID) [PMID 30021884]; METTL17 (BioGRID) [PMID 32877691]; MGST3 (IntAct/BioGRID) [PMID 29568061]; MIPOL1 (IntAct/BioGRID) [PMID 25416956]; MPG (IntAct) [PMID 17353931]; MRM1 (BioGRID) [PMID 29568061]; MRPL11 (BioGRID) [PMID 32877691]; MRPL58 (BioGRID) [PMID 32877691]; MRPS26 (BioGRID) [PMID 32877691]; MRRF (BioGRID) [PMID 32877691]; MT-ATP6 (IntAct) [PMID 23260140]; MTCH1 (BioGRID) [PMID 26344197]; MTCH2 (BioGRID) [PMID 26344197, 31536960].
ATP5PO interacts with MTERF3 (BioGRID) [PMID 32877691]; MTG2 (BioGRID) [PMID 32877691]; MTIF2 (BioGRID) [PMID 32877691]; MTRES1 (BioGRID) [PMID 27499296, 32877691]; MTUS2 (IntAct) [PMID 30886144]; MYBL1 (IntAct/BioGRID) [PMID 30021884]; MYC (IntAct/BioGRID) [PMID 21150319, 35013218]; MYCN (BioGRID) [PMID 35013218]; MYH9 (BioGRID) [PMID 35271311]; NCAPD3 (IntAct) [PMID 29028794]; NDC80 (IntAct/BioGRID) [PMID 25416956]; NDUFA4 (BioGRID) [PMID 27499296]; NDUFA5 (BioGRID) [PMID 31536960]; NDUFA8 (BioGRID) [PMID 26344197, 31536960]; NDUFAF8 (BioGRID) [PMID 27499296]; NDUFB10 (BioGRID) [PMID 26344197, 31536960]; NDUFB9 (BioGRID) [PMID 22939629]; NDUFS3 (BioGRID) [PMID 27499296]; NDUFS4 (BioGRID) [PMID 22939629, 26344197]; NIPSNAP1 (BioGRID) [PMID 31536960]; NIPSNAP2 (BioGRID) [PMID 31536960]; NKX2-1 (BioGRID) [PMID 28192407]; NLRP7 (BioGRID) [PMID 33838681]; NME6 (IntAct/BioGRID) [PMID 27107012]; NT5C2 (IntAct/BioGRID) [PMID 25416956].
ATP5PO interacts with OBSL1 (BioGRID) [PMID 24711643]; OCIAD1 (BioGRID) [PMID 27499296]; OGDH (BioGRID) [PMID 31536960]; OPA3 (BioGRID) [PMID 27499296]; OPRL1 (BioGRID) [PMID 33961781]; P2RY1 (BioGRID) [PMID 33961781]; P2RY6 (IntAct/BioGRID) [PMID 30833792]; PADI4 (BIND) [PMID 15345777]; PAGE4 (BioGRID) [PMID 32698014]; PAK5 (BioGRID) [PMID 27499296]; PAM16 (BioGRID) [PMID 31536960]; PDHA1 (IntAct/BioGRID) [PMID 29128334]; PDIA3 (BioGRID) [PMID 26344197]; PDK1 (IntAct/BioGRID) [PMID 29568061]; PEBP1 (BioGRID) [PMID 31980649]; PHB1 (BioGRID) [PMID 27025967, 31536960]; PHB2 (BioGRID) [PMID 31536960]; PIH1D1 (BioGRID) [PMID 28515276]; PILRB (BioGRID) [PMID 33961781]; PINK1 (BioGRID) [PMID 31300519]; PJA2 (BioGRID) [PMID 35918402]; PLD4 (BioGRID) [PMID 35007762]; PLEKHA4 (BioGRID) [PMID 31091453]; PLGRKT (IntAct/BioGRID) [PMID 29568061]; PMPCA (BioGRID) [PMID 32877691].
ATP5PO interacts with PMPCB (BioGRID) [PMID 32877691]; PNMA1 (IntAct/BioGRID) [PMID 21516116, 25416956]; POLR2A (BIND) [PMID 15899964, 16009131]; POMK (IntAct/BioGRID) [PMID 32707033]; PPARG (BioGRID) [PMID 30699358]; PPID (IntAct) [PMID 30266287]; PPP1R14B (BioGRID) [PMID 36484700]; PPT1 (BioGRID) [PMID 25865307, 26217791]; PRC1 (BioGRID) [PMID 31586073]; PRDM16 (BioGRID) [PMID 30462309]; PRDX3 (BioGRID) [PMID 31536960]; PREX1 (IntAct/BioGRID) [PMID 32203420]; PRKAB1 (IntAct) [PMID 17353931]; PRKD3 (IntAct/BioGRID) [PMID 32707033]; PRKN (BioGRID) [PMID 24244333, 35256949, 35509820]; PTEN (BioGRID) [PMID 32249768]; PTPMT1 (BioGRID) [PMID 27499296]; PTPN5 (IntAct/BioGRID) [PMID 27432908, 28330616, 28675297]; PTPRE (BioGRID) [PMID 27432908]; PTRH2 (BioGRID) [PMID 29568061]; RAB7A (BioGRID) [PMID 26344197, 31536960]; RAC1 (BioGRID) [PMID 31980649]; RAD52 (IntAct/BioGRID) [PMID 30021884]; RANBP9 (BioGRID) [PMID 35833506]; RBL2 (BIND) [PMID 15525513].
ATP5PO interacts with RER1 (BioGRID) [PMID 26344197, 35271311]; RETREG2 (IntAct/BioGRID) [PMID 26496610]; RHOB (BioGRID) [PMID 31871319]; RHOG (BioGRID) [PMID 31871319]; RMC1 (BioGRID) [PMID 33144569]; RNF181 (BioGRID) [PMID 29511261]; RNF2 (BioGRID) [PMID 24457600]; RNF38 (BioGRID) [PMID 35568845]; RPA1 (BioGRID) [PMID 24332808]; RPA2 (BioGRID) [PMID 24332808]; RPA3 (BioGRID) [PMID 24332808]; RPS10 (BioGRID) [PMID 22939629]; RPS6KA5 (IntAct/BioGRID) [PMID 32707033]; RTN4 (BioGRID) [PMID 26344197, 35271311]; SAR1B (BioGRID) [PMID 35271311]; SCCPDH (BioGRID) [PMID 31536960]; SCO1 (IntAct/BioGRID) [PMID 29568061]; SEC63 (BioGRID) [PMID 33957083]; SFXN1 (IntAct/BioGRID) [PMID 29568061, 31536960]; SGK3 (IntAct/BioGRID) [PMID 32707033]; SGPL1 (BioGRID) [PMID 26344197]; SH2D3C (BioGRID) [PMID 31980649]; SIK1 (IntAct/BioGRID) [PMID 32707033]; SKI (BioGRID) [PMID 25670202]; SLC15A3 (IntAct/BioGRID) [PMID 30833792].
ATP5PO interacts with SLC15A4 (IntAct) [PMID 32433612]; SLC16A11 (IntAct) [PMID 28666119]; SLC25A24 (BioGRID) [PMID 31536960]; SLC33A1 (IntAct/BioGRID) [PMID 26496610]; SLC36A1 (IntAct) [PMID 25561175]; SLC38A1 (IntAct) [PMID 25561175]; SLC38A2 (IntAct) [PMID 25561175]; SLC38A9 (IntAct) [PMID 25561175]; SLX4 (IntAct) [PMID 19596235]; SMURF1 (BioGRID) [PMID 23184937]; SMYD4 (IntAct/BioGRID) [PMID 30021884]; SNIP1 (BioGRID) [PMID 30404004]; SP1 (BIND) [PMID 14980218]; SSBP1 (BioGRID) [PMID 31536960, 32877691]; STAU1 (BioGRID) [PMID 23125841]; STOM (IntAct/BioGRID) [PMID 27173435, 31536960]; SURF4 (BioGRID) [PMID 26344197]; SUZ12 (BioGRID) [PMID 24457600]; TACO1 (BioGRID) [PMID 32877691]; TAF1 (BIND) [PMID 15899964]; TAS2R14 (BioGRID) [PMID 33961781]; TBRG4 (BioGRID) [PMID 32877691]; TEX13A (IntAct/BioGRID) [PMID 32296183]; TFAM (BioGRID) [PMID 32877691]; TFIP11 (IntAct/BioGRID) [PMID 25416956].
ATP5PO interacts with TGOLN2 (BioGRID) [PMID 35696571]; TMEM63B (IntAct/BioGRID) [PMID 26496610]; TMEM70 (BioGRID) [PMID 32877691]; TMPRSS4 (BioGRID) [PMID 34709727]; TOLLIP (BioGRID) [PMID 33545068]; TOMM20 (IntAct/BioGRID) [PMID 29568061]; TOMM22 (IntAct/BioGRID) [PMID 29568061]; TOP3B (BioGRID) [PMID 34709727]; TP53 (BIND) [PMID 14980218]; TRAF6 (IntAct) [PMID 17353931]; TRIM14 (BioGRID) [PMID 29053956]; TRIM28 (BioGRID) [PMID 29955894]; TRIM31 (BioGRID) [PMID 34650049]; TRIM33 (BioGRID) [PMID 36261009]; TRIM67 (BioGRID) [PMID 36215168]; TRIP6 (IntAct/BioGRID) [PMID 25416956]; TRMT61B (IntAct/BioGRID) [PMID 29568061]; TRUB2 (BioGRID) [PMID 32877691]; TSFM (BioGRID) [PMID 32877691]; TSPO (BioGRID) [PMID 26344197]; TUFM (BioGRID) [PMID 32877691]; TYRO3 (IntAct/BioGRID) [PMID 35384245]; UBC (BioGRID) [PMID 16196087]; UBL4A (BioGRID) [PMID 23246001]; UFL1 (BioGRID) [PMID 32807901].
ATP5PO interacts with UNC93B1 (IntAct/BioGRID) [PMID 30833792]; UNK (BioGRID) [PMID 25737280]; UQCRC2 (BioGRID) [PMID 22939629]; USHBP1 (IntAct/BioGRID) [PMID 25416956]; USP1 (BioGRID) [PMID 19615732]; USP53 (BioGRID) [PMID 19615732]; VAV1 (IntAct/BioGRID) [PMID 32203420]; VCAM1 (IntAct/BioGRID) [PMID 19738201, 22623428]; VDAC1 (IntAct/BioGRID) [PMID 23260140, 26344197, 29128334]; VDAC2 (IntAct/BioGRID) [PMID 23260140, 26344197]; VDAC3 (IntAct/BioGRID) [PMID 23260140, 26344197]; VHL (IntAct) [PMID 17353931]; VIPR2 (BioGRID) [PMID 33961781]; VIRMA (BioGRID) [PMID 29507755]; VWA8 (BioGRID) [PMID 32877691]; WDR5 (BioGRID) [PMID 33022573]; YIPF5 (IntAct/BioGRID) [PMID 26496610]; ZBTB14 (IntAct/BioGRID) [PMID 25416956]; ZBTB2 (BioGRID) [PMID 33301849]; ZC3H18 (BioGRID) [PMID 29298432]; ZNF598 (BioGRID) [PMID 28685749]; ZNF746 (BioGRID) [PMID 25315684]; ZNF76 (IntAct/BioGRID) [PMID 32296183]; ZRANB1 (BioGRID) [PMID 35944360].
ATP5PO is in a complex with ATP5F1A (IntAct/CORUM) [PMID 12110673, 14681455, 25938092, 26297831]; ATP5F1B (IntAct/CORUM) [PMID 12110673, 14681455, 25938092, 26297831]; ATP5F1C (IntAct/CORUM) [PMID 12110673, 14681455, 25938092, 26297831]; ATP5F1D (IntAct/CORUM) [PMID 12110673, 14681455, 25938092, 26297831]; ATP5F1E (IntAct/CORUM) [PMID 12110673, 14681455, 25938092, 26297831]; ATP5F1EP2 (IntAct) [PMID 14681455, 25938092, 26297831]; ATP5IF1 (CORUM) [PMID 12110673]; ATP5MC1 (IntAct/CORUM) [PMID 12110673, 14681455, 25938092, 26297831]; ATP5MC2 (IntAct) [PMID 14681455, 25938092, 26297831]; ATP5MC3 (IntAct) [PMID 14681455, 25938092, 26297831]; ATP5ME (IntAct/CORUM) [PMID 12110673, 14681455, 25938092, 26297831]; ATP5MF (IntAct/CORUM) [PMID 12110673, 14681455, 25938092, 26297831]; ATP5MG (IntAct/CORUM) [PMID 12110673, 14681455, 25938092, 26297831]; ATP5MGL (IntAct) [PMID 14681455, 25938092, 26297831]; ATP5MJ (IntAct) [PMID 14681455, 25938092, 26297831]; ATP5MK (IntAct) [PMID 14681455, 25938092, 26297831]; ATP5PB (IntAct/CORUM) [PMID 12110673, 14681455, 25938092, 26297831]; ATP5PD (IntAct/CORUM) [PMID 12110673, 14681455, 25938092, 26297831]; ATP5PF (IntAct/CORUM) [PMID 12110673, 14681455, 25938092, 26297831]; MT-ATP6 (IntAct/CORUM) [PMID 12110673, 14681455, 25938092, 26297831]; MT-ATP8 (IntAct/CORUM) [PMID 12110673, 14681455, 25938092, 26297831].